GO term: SMAD binding
Species: Xenopus tropicalis
Database: Gene Ontology annotations
Description: Binding to a SMAD signaling protein.
Identifier: GO:0046332
Parent terms: is a protein binding
Child terms with annotated genes: I-SMAD binding (11); R-SMAD binding (2)
Aspect: molecular function
Evidence codes: IBA biological aspect of ancestor; IEA electronic annotation; ISS sequence or structural similarity

Genes annotated directly (4):
- foxh1 (forkhead box H1): enables, IEA
- LOC101730723 (forkhead activin signal transducer 3-like): enables, IEA
- pou5f3.2 (POU class 5 homeobox 3, gene 2): enables, ISS
- smad2 (SMAD family member 2): enables, IEA

Genes annotated directly: enables, IEA; IBA (4):
- ski (SKI proto-oncogene)
- skor2 (SKI family transcriptional corepressor 2)
- skil (SKI-like proto-oncogene)
- skor1 (SKI family transcriptional corepressor 1)

Genes annotated directly: enables, IBA (8):
acvr1 acvrl1 hipk2 magi2 rnf111 smurf1 smurf2 tgfbr1

Further genes annotated to more specific terms (12):
- axin2 (axin 2)
- ldlrad4 (low density lipoprotein receptor class A domain containing 4)
- LOC116406464
- pmepa1 (prostate transmembrane protein, androgen induced 1)
- smad1 (SMAD family member 1)
- smad10 (SMAD family member 10)
- smad3 (SMAD family member 3)
- smad4 (SMAD family member 4)
- smad6 (SMAD family member 6)
- smad6.2 (SMAD family member 6, gene 2)
- smad7 (SMAD family member 7)
- smad9 (SMAD family member 9)
